Transcription factor: PITX1 (paired like homeodomain 1)
Species: Homo sapiens
Database: ChEA3 tissue library, adipose
Content: genes co-expressed with the factor in samples of this tissue

Co-expressed genes (300):
FAM234B, RP11-334E6.2, RP11-350G24.2, RP11-480O10.2, KIAA1210, RP11-473P24.2, RP11-93O17.2, PCNX2, RPS2P45, HMGN1P14, CELF4, TOX4, RP11-628J14.1, ZNF578, RPS3AP46, ASB15, GJD2, SYT14, COA6, ADH6, UBTFL9, CPEB1, RIPPLY3, SHOX, CTSLP2,
CTD-2369P2.10, AC073055.2, PAK3, RP5-994D16.11, LLNLF-187D8.1, RP4-569D19.5, SKIDA1, KXD1, GPR35, SPATA4, CNKSR2, SPATA17, RAD51C, OSBPL6, CCNI2, GRM3, ERCC4, LRRC4C, ANKS1B, ZNF66, RAD52, MARVELD3, PCDHB1, FAM110B, PCDHB9,
GINS4, AMER3, GABBR2, ZNF284, RP11-43P5.1, AC091493.1, ZNF527, ZNF414, RND2, RUNX3, STRIP2, GPR85, MS4A10, FGF18, SDC3, HNF1B, SLITRK5, CDH7, MIR1915HG, BCDIN3D, PRRT2, CTD-2062F14.2, CD47, DNMT3A, ZNF280B,
RPGRIP1, ZNF100, ZNF570, TRIM41, ONECUT2, MPZL3, CELF5, KBTBD7, CFAP157, PDGFA, CDC42SE1, AFMID, HEPACAM, SHISA2, IL5RA, MEMO1, CYP1A2, TIAL1, GBP1P1, SYT12, ZNF70, PIGX, CEP41, MOGAT3, ELAVL3,
KCNJ3, PGBD4, ZNF688, MYOG, PPM1N, DPF3, CYCSP35, ARID3A, GCNT4, CNR2, RSRC1, TRIM72, DCLRE1C, OCLN, MIMS1, TIMM50, EYA1, CPNE5, SLC3A1, SRSF6, SRCIN1, SLC60A2P1, GDPGP1, EPPK1, SENP2,
NMD3, KCNMB4, B3GAT2, TRIM59, SLC15A1, SLC30A7, LANCL3, MRPS23, AC000367.1, ALG14, WNT3, NTNG1, EEF1A1P14, PPIL6, HAUS5, BMPR1B, EMX2, NUDT6, METTL2A, PARD6B, LRRC37A, RP11-617J18.1, MMACHC, SLC41A2, FGF8,
NPAS3, RP11-38O23.4, U2AF1L4, LRRC69, SLC26A4, SLC17A8, ANK3, SHROOM1, RNASEH2B, TBC1D7, ZDHHC2, ZNF268, GRIN2A, SUZ12P1, GPATCH2, METTL9, SLX4IP, C16orf54, RP11-503N18.5, AL513523.1, AL513523.2, KAT8, CDKL1, CACNA1A, EGLN3,
STK31, TBR1, ZNF836, PPARA, PAX1, TNFRSF13C, MIA2, PTGIR, BTBD9, FANK1, PCSK6, SLC25A48, CHST5, MYO15A, INTS6, RP11-229P13.2, MYO3B, FAM76A, NPFFR1, HINFP, CACNG2, VRK3, ZSWIM1, CCR4, SCUBE1,
COMMD4, WDR31, EFR3B, LIPH, PDZD7, WDR36, APOBEC3D, PRRG3, DPP6, RP11-354K4.1, SAMD12, PRLHR, PLCE1, CAMK2B, MIXL1, RIC3, KAT7, RP11-217O12.1, RAB12, PCDHA5, MAFF, AHDC1, CD3G, MTHFD2P1, RP11-113I24.1,
ZNF652, H4C15, PPIAL4G, ZNF333, MARVELD2, SERAC1, ZNF286B, SYCP3, RBM41, FAM110D, ZNG1E, ZBTB20, KICS2, CENPQ, KPNB1, KCNMB1, NCALD, BTBD7P1, PXMP4, TNFSF13B, AMMECR1, ARL4A, KLLN, DCUN1D3, PAX5,
TFAP2C, DLX6, RBM23, FGD1, KCNJ2, PRCP, SCYL3, WDR43, TTC39C, CDIN1, PCDH17, TMPRSS3, ZNF546, FBXL17, PIGR, HACE1, SULT1A1, REX1BD, RALYL, VDAC1P8, RFC3, CEBPZOS, FBXO21, ADRB1, HSPA1B,
PIAS2, SLC35F1, ATP1B2, ACVR2A, SLC14A1, CD226, GPR157, TTLL5, SFI1, RAP2C, PCDHGA10, ADNP, B4GALT1, BIRC5, CNNM2, EFCAB11, SEZ6L2, CHIC2, TRIM38, BROX, NT5DC3, CSMD1, MIR9-1HG, IFT88, TBX5
